# CENP-A recruiting complex

Organism: Canis lupus familiaris
Source: Gene Ontology annotations
Aspect: cellular component
Evidence codes: IEA electronic annotation

A protein complex that includes Mis16(Yippee family) and/or Mis18 (WD repeat) subunits that is involved in the deposition of centromere specific (CENP-A containing) nucleosomes at the centromere.

Genes annotated directly (2):
- MIS18A (MIS18 kinetochore protein A): part of, IEA
- OIP5 (Opa interacting protein 5): part of, IEA

Identifier: GO:0098654
Parent terms: is a nuclear protein-containing complex
